GO term: leukocyte differentiation
Species: Canis lupus familiaris
Database: Gene Ontology annotations
Description: The process in which a relatively unspecialized hemopoietic precursor cell acquires the specialized features of a leukocyte. A leukocyte is an achromatic cell of the myeloid or lymphoid lineages capable of ameboid movement, found in blood or other tissue.
Identifier: GO:0002521
Synonyms: immune cell differentiation; leucocyte differentiation
Parent terms: is a cell differentiation; part of hemopoiesis
Child terms with annotated genes: myeloid leukocyte differentiation (58); mononuclear cell differentiation (123)
Aspect: biological process
Evidence codes: IBA biological aspect of ancestor; IEA electronic annotation

Genes annotated directly (3):
- TET2 (tet methylcytosine dioxygenase 2): involved in, IEA
- TOX (thymocyte selection associated high mobility group box): involved in, IBA; IEA
- ZFPM1 (zinc finger protein, FOG family member 1): involved in, IEA

Further genes annotated to more specific terms (152):
A0A8I3P6P0, A0A8I3Q4C9, ADGRG3, AIRE, ANXA1, ARID3C, ASCL2, ATF2, ATM, ATP11C, ATP6AP1, AXL, BATF, BATF3, BMP4, C17orf99, CAMK4, CCN4, CCR7, CD28, CD3D, CD3E, CD3G, CD4, CD79A,
CD79B, CD8A, CEBPE, CEBPG, CHD7, CLPB, CSF1, CSF1R, CSF2, CSF3, CTSV, DCSTAMP, DHRS2, DLL4, DOCK10, DOCK11, EFNA2, ENTPD7, EOMES, EPHA2, F2RL1, FADD, FARP2, FCER1G, FLT3,
FLT3LG, FNIP1, FOXN1, FOXP3, GAS6, GATA1, GATA2, GATA3, GLI3, GLO1, GPR183, GPS2, HMGB1, ICOS, IFNG, IKZF1, IKZF3, IL12B, IL15, IL21, IL31RA, IL33, IL6, IRF2BP2, ITGA9,
ITGB1, ITK, JAG2, JAGN1, KAT7, KDM1A, KIT, KMT2A, LBR, LCK, LEF1, LEP, LEPR, LFNG, LMBR1L, LRRC8A, LY6D, LY9, MEN1, MTOR, MYH9, NFKBIZ, NOTCH2, NR3C1, NRROS,
OCSTAMP, OSCAR, OSTM1, P2RX5, PBX1, PDP2, PIR, PLCG2, PRR7, PTK2B, PTPRC, QKI, RAG1, RAG2, RELB, RHOH, RSAD2, RUNX1, SBNO2, SCART1, SEMA4A, SH3PXD2A, SLAMF1, SLC39A7, SMC2,
SOX4, SPI1, SRP54, ST3GAL1, STAT4, STAT5A, TBX21, TCTA, TGFB1, THEMIS, TMEM98, TNFRSF11A, TNFSF8, TOP2B, TPD52, TRAF3IP2, TYROBP, UCP2, USP44, VEGFA, VPS54, YY1, ZAP70, ZBTB46, ZBTB7A,
ZBTB7B, ZFP36L1
